DNA N-glycosylase activity
Dictyostelium discoideum, Gene Ontology annotations

Catalysis of the removal of damaged bases by cleaving the N-C1' glycosidic bond between the target damaged DNA base and the deoxyribose sugar. The reaction releases a free base and leaves an apurinic/apyrimidinic (AP) site.

Identifier: GO:0019104
Synonyms: DNA glycosylase activity
Parent terms: is a hydrolase activity, hydrolyzing N-glycosyl compounds; is a catalytic activity, acting on DNA
Child terms with annotated genes: mismatch base pair DNA N-glycosylase activity (1); oxidized base lesion DNA N-glycosylase activity (3); alkylbase DNA N-glycosylase activity (1); deaminated base DNA N-glycosylase activity (3)
Aspect: molecular function
Evidence codes: IEA electronic annotation

Genes annotated directly (2):
- apnB (hypothetical protein): enables, IEA
- ogg1 (8-oxoguanine DNA-glycosylase): enables, IEA

Further genes annotated to more specific terms (5):
- DDB_G0291872 (PARP-type zinc finger-containing protein)
- uglB (uracil glycosylase)
- uglA (uracil glycosylase)
- magA (DNA-3-methyladenine glycosylase I)
- MYH (A/G-specific adenine DNA glycosylase)
